microRNA set: USP54
Species: Homo sapiens
Database: miEAA, miRTarBase mature

microRNAs (4):
hsa-let-7b-5p, hsa-miR-1303, hsa-miR-192-5p, hsa-miR-215-5p
